Transcription factor: Ybx3 (Y box protein 3)
Species: Mus musculus
Database: DoRothEA, low-confidence levels D and E
Confidence scale: A (highest, curated) to E (lowest, predicted from motifs or co-expression)

Confidence E, negative mode of regulation (696):
4930523C07Rik, 6430571L13Rik, A4galt, Aatf, Abce1, Abcf2, Abhd14a, Abl1, Abl2, Acad10, Acad12, Ackr1, Acox2, Acsf2, Acsl4, Adamts1, Adamts3, Adamts4, Adamts9, Adm, Aga, Agfg1, Ago2, Akap12, Alad,
Aldh5a1, Aldh7a1, Alg14, Alpk1, Amacr, Amd1, Amd2, Angptl4, Ap1s1, Ap5s1, Arfgap3, Arhgap23, Arid5a, Arid5b, Arih1, Arl13b, Asrgl1, Atf6, Atp13a3, Atp1b3, Atp5f1a, Atp6v0e2, B3galt4, B4galt1, B4galt3,
B4galt5, Bag1, Bag3, Bag6, Batf3, Baz1a, Bcl3, Bcl6, Bphl, Brd4, Brms1l, Btf3, Btg1, Btg3, Bzw1, C1qtnf1, Cables1, Calca, Cast, Cc2d2a, Ccdc106, Ccdc71l, Ccdc86, Ccdc89, Ccdc9,
Ccn4, Ccnh, Ccnk, Ccnl1, Ccr7, Cct6a, Cd44, Cd55, Cd55b, Cd93, Cdc37l1, Cdc7, Cdk11b, Cdk17, Cdk2, Cdk5, Cdkn1a, Cdkn2d, Cdv3, Cebpb, Cebpd, Cemip2, Chd1, Chic2, Chmp4b,
Chrdl2, Chst3, Chsy1, Ciao2b, Cisd1, Clcf1, Clec1a, Clic4, Clip1, Cmbl, Cmss1, Cnbp, Cnksr3, Cnn3, Cnpy4, Cntnap1, Col4a1, Commd9, Cops8, Cp, Cpne8, Cpt2, Crem, Crim1, Crispld2,
Crtc3, Cry1, Csf3, Csgalnact2, Csnk1d, Csrnp1, Cwc25, Cyb5d2, D1Pas1, Dclre1a, Dcun1d3, Ddx10, Ddx21, Ddx3x, Dedd, Dennd4a, Dennd5a, Depp1, Dhfr, Dhtkd1, Diaph1, Dimt1, Dnajc2, Dnase2a, Dnttip2,
Drg1, Dusp22, Dynlt3, Dyrk3, Echs1, Ecpas, Eef2, Efna1, Egln3, Ehhadh, Eif1, Eif1b, Eif2b4, Eif2s1, Eif2s2, Eif3b, Eif3d, Eif3h, Eif3i, Eif3j1, Eif3j2, Eif4a1, Ell, Ell2, Eloc,
Elp6, Ensa, Eny2, Epb41l1, Epdr1, Erlin2, Ermap, Errfi1, Etf1, Etfb, Etfbl, Ets2, Eva1c, F2rl3, Faap24, Fah, Fam177a, Fam177a2, Fam20c, Fam53b, Fbxl22, Fbxo7, Fech, Fhl3, Fjx1,
Flot1, Flot2, Fndc4, Fosl1, Fosl2, Foxk2, Fstl3, Fuca1, Fundc2, Furin, Fyttd1, Gabarapl1, Gadd45a, Gadd45b, Galm, Gatb, Gbe1, Gbp2, Gbp2b, Gfpt2, Gja6, Gjb1, Gli1, Glis3, Glrx,
Glrx3, Gnl2, Gnl3, Golph3, Golt1b, Gon4l, Gprc5a, Gramd1a, Grb10, Grpel1, Gstm4, Gtf2b, Gtf2ird1, Gtpbp1, Gtpbp4, Gyg1, Gypc, Hapln3, Heca, Henmt1, Hfe, Hif1a, Hilpda, Hipk3, Hivep2,
Hk2, Hnrnpa1, Hnrnpf, Hprt1, Hrh1, Hvcn1, Hycc1, Idh1, Idh3a, Ifi208, Ifi213, Ifi214, Ifitm1, Ifitm2, Ifitm3, Ifitm6, Ifitm7, Ifrd1, Ifrd2, Ift70a1, Ift70a2, Ift70b, Igf2bp2, Igfbp4, Il15ra,
Il1r1, Il1r2, Il1rap, Il1rl1, Il24, Il4ra, Il6, Il6ra, Imp4, Impdh2, Inhbb, Insr, Ints10, Ipo5, Ipo7, Itfg2, Itga5, Itpkc, Itprip, Jmjd6, Kars1, Kat6a, Kazald1, Kcmf1, Kcne4,
Kctd10, Kdm4a, Kdsr, Klhl22, Klhl25, Kxd1, Lancl2, Larp1b, Larp4, Lasp1, Lats2, Ldha, Ldhd, Ldlrad3, Lgals8, Lilra5, Lilra6, Litaf, Lrg1, Lrrc20, Lrrn3, Mad2l2, Maff, Mafk, Mak16,
Map1lc3b, Map3k14, Map3k6, Map3k8, Map4k2, Map7d1, Mapk1ip1, Mapk1ip1l, Mapkapk2, Mapre1, Marchf3, Mbd2, Mcl1, Med18, Medag, Megf8, Mllt1, Morf4l2, Mppe1, Mpzl2, Mro, Mrpl32, Mt2, Mthfd2, Mtus1,
Mxd1, Myc, Naa15, Naca, Nagpa, Nampt, Ncoa7, Ndrg1, Ndufs2, Ndufs3, Ndufv2, Nfe2l2, Nfil3, Nfkb1, Nfkbia, Nfkbib, Nfkbiz, Nfyc, Ngly1, Nhlrc1, Nhlrc4, Nicn1, Nif3l1, Nifk, Nipsnap1,
Nkx3-1, Nlrx1, Nnmt, Noazfp, Nod1, Nol10, Nol7, Nolc1, Nop14, Nop58, Npc1, Nr1h2, Nrdc, Nsrp1, Ntmt1, Nudcd1, Numbl, Nup153, Nup88, Nup98, Nxt1, Odf2, Oprl1, Optn, Oser1,
Osmr, Pa2g4, Pabpc4, Pafah2, Pank1, Patl1, Pcbd2, Pcbp1, Pccb, Pcdhb22, Pdcd5, Pdk1, Pdk2, Pdlim1, Pdlim4, Pdpn, Pecr, Peli1, Pex11g, Pfdn2, Pfkp, Pgm2l1, Phc2, Phkb, Phkg1,
Phldb2, Phyhip, Pigs, Pim1, Pira2, Pirb, Pitpnb, Pitrm1, Plaur, Plekha4, Plekhg1, Plekhm2, Plin2, Plod2, Plscr1, Plscr1l1, Plscr2, Pm20d2, Pnma8b, Pno1, Pnp, Pnp2, Pnpla8, Pnrc1, Polr1d,
Polr3d, Polr3e, Pomp, Ppa1, Ppcs, Ppp1r18, Ppp1r26, Ppp3cc, Pprc1, Pptc7, Prnp, Prps1, Prps1l3, Prxl2c, Psma6, Psma7, Psmb7, Ptma, Ptp4a3, Ptpn1, Ptpn12, Pum3, Pus3, Pus7, Pvr,
Pxdc1, Pxmp4, Qprt, R3hdm4, Rab11fip5, Rab13, Rab20, Rab21, Rab31, Rabggtb, Rad23a, Ralgapa2, Ranbp9, Rangap1, Rarres1, Rassf8, Rbm7, Rbm8a, Rbm8a2, Rbms1, Rdh10, Rela, Rev3l, Rexo2, Rheb,
Rhoq, Riok1, Rlim, Rnd3, Rnf10, Rnf168, Rnf170, Rnf24, Rnps1, Rogdi, Rpf2, Rpgr, Rpl12, Rpl14, Rpl21, Rpl36al, Rpl4, Rpl7, Rps16, Rps2, Rps25, Rpusd4, Rrp12, Rsl1d1, Rtn4ip1,
Rwdd2b, Samd4, Sat1, Sbds, Sbno2, Scrn2, Scrn3, Sdc4, Sdcbp, Sdcbp2, Sdhaf4, Seh1l, Sema4b, Serpina3a, Serpina3b, Serpina3c, Serpina3f, Serpina3g, Serpina3i, Serpina3j, Serpina3k, Serpina3m, Serpina3n, Serpinb1a, Serpinb1b,
Serpinb1c, Serpinb8, Set, Sh3glb1, Sh3rf3, Sik3, Sinhcaf, Sipa1l2, Sirt3, Slc11a1, Slc16a1, Slc25a28, Slc25a32, Slc25a35, Slc25a45, Slc35g1, Slc36a4, Slc39a14, Slc46a1, Slc72a1, Slc7a2, Slc9b2, Slco4a1, Smim10l2a, Smim12,
Smim3, Smndc1, Snai1, Snapc1, Snapc1l, Socs3, Sod2, Sox7, Spdye4a, Spdye4b, Sphk1, Spidr, Spire1, Spry1, Spsb1, Sqor, Srgn, Srsf12, Srsf3, Srsf4, Ssh1, Stat3, Stat5b, Stc1, Steap2,
Steap4, Stk3, Stom, Stpg3, Stx11, Stx12, Sult3a1, Sult3a2, Sult5a1, Sumf1, Suox, Susd6, Swap70, Taf1d, Taf4b, Tagln2, Tank, Tbc1d13, Tbc1d15, Tcp1, Tcta, Tead2, Tead3, Tead4, Tedc2,
Tex264, Tfpi, Tgif1, Thbs1, Them6, Timm9, Tjp2, Tlcd2, Tmem144, Tmem14a, Tmem165, Tmem70, Tmem80, Tmod1, Tnfaip1, Tnfrsf1a, Tnip2, Tox4, Tpm4, Tpt1, Traf3ip2, Tram1l1, Trappc1, Trem1, Tril,
Trip10, Tst, Ttc39c, Ttll1, Tubb6, Uap1, Ubap1, Ube2b, Ube2d1, Ube2d3, Ube2r2, Ugcg, Uimc1, Upp1, Uros, Usp32, Utp11, Utp14a, Utp14b, Utp4, Vangl1, Vmac, Vmp1, Vps37a, Vstm5,
Wdr43, Wdr74, Wscd2, Wtap, Wwtr1, Xirp1, Xpr1, Ywhae, Ywhag, Zbtb14, Zbtb21, Zc3h15, Zcchc24, Zdhhc12, Zfand5, Zfp362, Zfp36l1, Zfp428, Zfp575, Zfp78, Zpr1
